Gene set: BTN3A3
Species: Homo sapiens
Database: Harmonizome dataset Pathway Commons Protein-Protein Interactions
Description: butyrophilin, subfamily 3, member A3. The butyrophilin (BTN) genes are a group of major histocompatibility complex (MHC)-associated genes that encode type I membrane proteins with 2 extracellular immunoglobulin (Ig) domains and an intracellular B30.2 (PRYSPRY) domain. Three subfamilies of human BTN genes are located in the MHC class I region: the single-copy BTN1A1 gene (MIM 601610) and the BTN2 (e.g., BTN2A1; MIM 613590) and BTN3 (e.g., BNT3A3) genes, which have undergone tandem duplication, resulting in 3 copies of each (summary by Smith et al., 2010 [PubMed 20208008]).[supplied by OMIM, Nov 2010] (NCBI Entrez Gene Database, 10384)
Link: http://www.ncbi.nlm.nih.gov/gene/10384
Set type: interacting protein
Association: protein-protein associations from low-throughput or high-throughput protein-protein interaction data
Measurement: association by data aggregation

Genes (2):
ARL8B, UBC
